IMP3 (Homo sapiens): relations recorded in MSigDB transcription factor motif sets

IMP3 has its expression controlled by DBP; ELK1; ETS2; FOXA1; FOXA2.